# ribonucleoside triphosphate catabolic process

Organism: Rattus norvegicus
Source: Gene Ontology annotations
Aspect: biological process
Evidence codes: IBA biological aspect of ancestor; IDA direct assay; IEA electronic annotation; ISO sequence orthology

The chemical reactions and pathways resulting in the breakdown of a ribonucleoside triphosphate, a compound consisting of a nucleobase linked to a ribose sugar esterified with triphosphate on the sugar.

Genes annotated directly (4):
- Entpd8 (ectonucleoside triphosphate diphosphohydrolase 8): involved in, IDA PMID:17095758; IBA; ISO
- Entpd1 (ectonucleoside triphosphate diphosphohydrolase 1): involved in, IBA
- Entpd2 (ectonucleoside triphosphate diphosphohydrolase 2): involved in, IDA PMID:10231370; IDA PMID:11229804; IDA PMID:15362980; IDA PMID:23830739; 3 more
- Entpd3 (ectonucleoside triphosphate diphosphohydrolase 3): involved in, IEA; ISO

Further genes annotated to more specific terms (2):
- Entpd7 (ectonucleoside triphosphate diphosphohydrolase 7)
- Itpa (inosine triphosphatase)

Identifier: GO:0009203
Synonyms: ribonucleoside triphosphate breakdown; ribonucleoside triphosphate catabolism; ribonucleoside triphosphate degradation
Parent terms: is a nucleoside phosphate catabolic process
Child terms with annotated genes: purine ribonucleoside triphosphate catabolic process (1); pyrimidine ribonucleoside triphosphate catabolic process (1)
